# Human mastadenovirus F protease (gene: L3)

Organism: Homo sapiens
Source: Enrichr library Virus-Host PPI P-HIPSTer 2020
Set type: human proteins that interact, or are predicted to interact, with a virus or viral protein
Resource: http://phipster.org/

Genes (14):
- AP2A1 (adaptor related protein complex 2 subunit alpha 1)
- APP (amyloid beta precursor protein)
- ATM (ATM serine/threonine kinase)
- BRCA1 (BRCA1 DNA repair associated)
- DNAL4 (dynein axonemal light chain 4)
- DYNLL1 (dynein light chain LC8-type 1)
- ESR1 (estrogen receptor 1)
- GRB2 (growth factor receptor bound protein 2)
- PCK1 (phosphoenolpyruvate carboxykinase 1)
- SRC (SRC proto-oncogene, non-receptor tyrosine kinase)
- STAT1 (signal transducer and activator of transcription 1)
- STAT3 (signal transducer and activator of transcription 3)
- SUMO2 (small ubiquitin like modifier 2)
- UBC (ubiquitin C)
